MP:0003026 decreased vasoconstriction
Mus musculus, Enrichr library MGI Mammalian Phenotype 2017

Set type: genes associated with a phenotype

Genes (17):
Acta2, Adra1a, Adra1b, Apex1, Arhgef12, Asic2, Atp2b4, Cav1, Fgf2, Il10, Kcna5, Myh11, P2ry6, REN, Smtn, Smtnl1, Stk39
